phosphatidylglycerol-prolipoprotein diacylglyceryl transferase activity
Escherichia coli K-12, Gene Ontology annotations

Catalysis of the transfer of the diacylglyceryl group from phosphatidylglycerol to the sulfhydryl group of the prospective N-terminal cysteine residue in an unmodified prolipoprotein.

Identifier: GO:0008961
Parent terms: is a glycosyltransferase activity; is a catalytic activity, acting on a protein
Aspect: molecular function
Evidence codes: EXP inferred from experiment; IBA biological aspect of ancestor; IDA direct assay; IEA electronic annotation; IMP mutant phenotype

Genes annotated directly (1):
- lgt (phosphatidylglycerol--prolipoprotein diacylglyceryl transferase): enables, EXP PMID:26729647; IDA PMID:7896715; IMP PMID:7896715; IDA PMID:8051048; 2 more
